# palmitoyl hydrolase activity

Organism: Rattus norvegicus
Source: Gene Ontology annotations
Aspect: molecular function
Evidence codes: IBA biological aspect of ancestor; IEA electronic annotation; ISO sequence orthology; ISS sequence or structural similarity

Catalysis of a hydrolase reaction that removes a palmitoyl moiety from some substrate.

Genes annotated directly (2):
- Ppt2 (palmitoyl-protein thioesterase 2): enables, IEA; ISS; IBA; ISO
- Ppt1 (palmitoyl-protein thioesterase 1): enables, IEA

Further genes annotated to more specific terms (13):
Abhd10, Lypla1, Abhd13, Cpt1c, Abhd17a, Abhd17b, Desi1, Desi2, Cln5, Abhd12, Lyplal1, Abhd17c, Lypla2

Identifier: GO:0098599
Parent terms: is a hydrolase activity
Child terms with annotated genes: palmitoyl-(protein) hydrolase activity (14)
